FNIP-folliculin RagC/D GAP
Caenorhabditis elegans, Gene Ontology annotations

A heterodimeric complex that functions as a GTPase-Activating Protein (GAP) Complex for members of the Rag family of GTPases. In the budding yeast, this complex contains Lst4 and Lst7, while the orthologous mammalian complex contains follicular (FLCN) and either follicular interacting protein 1 (FNIP1) or FNIP2.

Identifier: GO:1990877
Synonyms: BFC complex; FLCN-FNIP1 complex; FLCN-FNIP2 complex; FNIP-Folliculin RagC/D GAP complex; Lst4-Lst7 complex
Parent terms: is a GTPase activator complex
Aspect: cellular component
Evidence codes: IBA biological aspect of ancestor

Genes annotated directly (1):
- flcn-1 (Folliculin;Folliculin DENN domain-containing protein;UDENN FLCN/SMCR8-type domain-containing protein): part of, IBA
